Organism: Homo sapiens
Source: miEAA, miRWalk GO mature

microRNAs (5):
- hsa-miR-124-3p
- hsa-miR-92b-3p
- hsa-let-7e-5p
- hsa-miR-26b-5p
- hsa-miR-335-5p

microRNA set: GO0042403 thyroid hormone metabolic process
